Set: Barrett Esophagus
Species: Homo sapiens
Database: Enrichr library PhenGenI Association 2021
Set type: genes mapped to variants associated with a trait
Resource: https://www.ncbi.nlm.nih.gov/gap/phegeni

Genes (38):
GATA6-AS1, PLCL1, HMGB1P36, DPP6, PLSCR5, FENDRR, GLULP5, LINC00208, MSRA, TPPP, MTRNR2L9, HMGN2P26, GRIN2B, GDF7, BARX1, LINC00917, CFTR, AGBL1-AS1, ALDH1A2, RBBP4P3, CRTC1, GOLIM4, CEACAM16, RNU7-17P, RPL21P71,
ACTR3B, TBX5, TMOD1, SATB2, AQP9, RNA5SP353, GRID1, RPS10P12, AGBL1, BCL3, ISL1, FOXP1, LDAH
